Organism: Homo sapiens
Source: ChEA3 tissue library, hematopoietic
Content: genes co-expressed with the factor in samples of this tissue

Co-expressed genes (300):
NRCAM, RGS5, HAND2, PHYHIPL, STMN2, NEFL, TBX3, FAM167A, MARCHF11, L1CAM, CNTFR, ADAMTS19, MAB21L1, FAM163B, CH17-140K24.5, ELAVL4, PHOX2A, MAP2, MYCN, HMX1, SLC18A3, NEFM, TAGLN3, SNAP91, MAB21L2,
LGR5, TRIM67, INA, TFAP2B, HRH3, VIP, CPLX2, PHF21B, GAP43, DDC, SHC3, TH, PCDHA8, PRPH, ADAMTS9, TLX2, KIF5C, SYNPO2, CLVS2, MEX3A, NSG2, ST8SIA2, CHGA, HOXC5, NMNAT2,
CDK5R2, PCDHA12, GNAO1, TPBGL, SCG2, GPR50, UNC5B, CELF3, CHRM2, ODAM, PHOX2B, PRSS12, PCDHB6, PLPPR5, DOK4, CHST8, SLITRK6, SYN2, HOXD9, INSM2, GRIA2, CACNG7, DPYSL4, RP11-415I12.2, IGSF9B,
TUB, SRRM3, FABP6, PCDHA11, TBX2, SCRT2, SFRP1, PTN, PCDHB4, NES, TUBB2B, INSRR, VGF, ANK2, HOXC8, AC009336.19, RIMBP2, SCGN, FAIM2, RIMS4, MAP1B, NKAIN1, NACAD, PDZD4, HOXD4,
MLLT11, AC009014.3, MTUS1, SNAP25, RBFOX2, IGFBPL1, RTL5, HOXC4, CNTN2, DQX1, SCRT1, UCHL1, CEND1, PLPPR4, TCEAL7, KIF21A, GAL3ST3, C14orf132, SLC6A15, CCND1, PFN2, PCDHA2, XKR7, ATP1A3, OLFM2,
ASCL1, KLHL13, KCNC1, KIF26B, CRABP2, SYT4, OR5AO1P, RP11-656G20.1, CHRNB2, UNC5C, FEV, GULP1, TBX20, CBLN1, CRMP1, HOXD8, KIAA0408, DCX, ADAM23, LRRTM1, MARK1, B4GALNT1, PCDHAC2, VAX2, JPH4,
TWIST1, MACROH2A2, TMEM151B, RAI2, RP11-359E7.3, RASL11B, FAM222A, RET, GRIN1, EML5, FERMT2, LRRC4B, CSRNP3, DKK1, PCDHGC4, ESRRG, TMEM198, CACNG4, GATA3, PDIA2, ACTL6B, TEAD1, KCNJ8, HOXD3, VANGL2,
SCG5, ASMT, RP11-580P21.1, DAB2IP, COL22A1, GREM1, DPT, HMGN3P1, DGKI, PTPRN, HR, GPRIN1, CNTN1, EVC2, PPP4R3C, RPS24P7, SOX11, TRIM64EP, SEZ6L2, POPDC3, CYCSP55, FAM163A, CAMSAP2, XPR1, PRSS3,
TCAF1, CTD-2571L23.9, HMGB1P10, ELAVL3, SMAD9, SPATS1, PPP1R12BP1, AC007390.4, SPRY4, IL13RA2, TRIO, PCDHGC3, TRIL, COX20P2, SLC38A3, EDNRA, GNG4, NCAM1, ABCD2, SOST, UNC5A, SCARF2, MSANTD3-TMEFF1, KRT8P7, DCHS1,
KRT8P3, RP11-460E7.9, CEP44, RP11-697E2.9, TAFA5, RP11-648L3.1, RPL36AP45, NCS1, GALNT13, RP3-403A15.5, ZNF536, IGFBP5, CDH24, WI2-2221J1.1, PCDHA14, SHISA3, SEMA6D, ANTXR1, RP11-15J10.9, KCNQ2, PCDHB10, ATP2B3, HCN2, SYT1, NCKAP1,
CPE, MTND4P16, RP11-309P22.1, B4GALNT4, AC092610.12, PRIMA1, RNF112, MYO1B, KCTD16, ALCAM, RGS4, RP11-703I16.2, PRELID1P2, RP11-746P2.3, TUBB3, RBP1, AC023274.6, GDAP1L1, C1orf54, KIF26A, PSME2P2, KIF3C, AC004854.5, C1QL4, CHRNA3,
DPYSL5, SLC25A5P3, MTND6P3, ARHGEF25, ENAH, FDCSP, DBN1, KB-1269D1.8, BCHE, CTXN2, NLGN4X, KRT8P32, NSG1, RP11-34P1.2, GAL, MXRA7, SCG3, NPY2R, KRTAP5-2, SLC7A2, TMEM108, COL26A1, NYAP1, ADGRL1, CCDC3

Transcription factor: ISL1 (ISL LIM homeobox 1)
